GO term: all-trans-octaprenyl-diphosphate synthase activity
Species: Pseudomonas aeruginosa PAO1
Database: Gene Ontology annotations
Description: Catalysis of the reaction: (2E,6E)-farnesyl diphosphate + 5 isopentenyl diphosphate = 5 diphosphate + all-trans-octaprenyl diphosphate.
Identifier: GO:0106350
Synonyms: octaprenyl pyrophosphate synthase activity; trans-heptaprenyltranstransferase activity
Parent terms: is a prenyl diphosphate synthase activity
Aspect: molecular function
Evidence codes: IEA electronic annotation

Genes annotated directly (1):
- ispB (octaprenyl-diphosphate synthase): enables, IEA
